# chemical homeostasis

Organism: Homo sapiens
Source: Harmonizome dataset GO Biological Process Annotations 2015
Set type: biological process

Any biological process involved in the maintenance of an internal steady state of a chemical. (Gene Ontology, GO_0048878)

Genes (779):
CYP4A11, GCM2, PAX6, MIP, POLD1, CAV1, CYBRD1, FGF2, OAS1, BMP6, PDE6B, GPAM, USF1, C5AR1, ORMDL3, PCSK9, SLC40A1, CLDN1, RXFP3, ACSM1, SSTR5, HTR2C, PKD1, APOA1, SLC7A8,
PKP2, ADRA2A, MT1X, ADCY6, LDLR, ERN1, SLC8B1, ATP1A1, TESMIN, PDK2, P2RY1, HRH3, SNCA, C1QTNF3, SLC34A1, MC3R, ANGPTL3, EGFR, FLG, HCRT, ZNF236, ATP1A4, SIRT1, NPC2, CA2,
CACNA1A, SLC25A23, FOXO1, BTBD9, PRKCB, LCK, FASLG, FXYD1, PLN, SLC4A11, PRCP, TJP1, ATP4A, SLC26A6, AMELX, PPARGC1A, P2RY2, LAMTOR1, CYP11B2, CXCR4, NPTX1, ANK3, S1PR1, PKHD1, HFE,
JAK2, CALB1, NEDD4L, AQP4, LCN2, AQP3, ADCY7, GHRL, CNNM2, CCL23, APOA2, EPB42, SOD2, ATP6V1C1, PLSCR3, RBP4, ERFE, PTPN2, PEX2, BAX, SOAT1, PRKAR1B, UTS2, HYAL2, ATP6V1B2,
PRKAA1, ADIPOQ, CYP4F12, TMC8, CCKBR, CYBA, ICAM1, ATP2B2, TBXAS1, HACD3, ADRA1A, CETP, PPT1, TFR2, TRPC6, SLC30A8, MET, NDFIP1, PYGL, JPH3, CKB, GAS6, STXBP5L, PLA2G10, SMDT1,
SLC16A1, STAU1, HPX, HRNR, OXTR, CAV3, SFXN5, INS, ATP1B3, GRIN1, KNG1, CMA1, SLC39A13, DDB1, ADCY3, PICALM, MBD5, HNF4A, S100A14, IGFBP5, SESN2, CCL7, EDN1, AQP8, PCK1,
TFRC, USF2, SLC4A2, CP, STC1, SERPINF1, CUTC, NR5A2, TP63, ABCB6, DRD1, GBA1, SLC25A37, SV2A, KRT16, SLC9A2, CD24, PKD2, ATP2B4, LPAR3, NPTN, GALR2, TRPC5, AQP11, ATP1A2,
TAC1, ADCYAP1, MCUB, TMEM165, PTK2B, FLVCR1, NCOA5, ATP5F1B, ABCG1, CCL19, SLC30A4, CLDN4, CHRNA10, RAB11FIP2, ATP6V0B, ABCG5, ATP6V1C2, DDIT3, KEL, BDH2, ELANE, SCNN1A, INPP4B, ABCB7, IDUA,
SLC46A1, TCF7L2, ATP1B2, APOC4, ABCA1, XBP1, ATP7A, PTH, ATP6V1A, ABCC2, NHERF1, FABP3, MCU, CCL3, CLN6, PIK3CG, CXCR3, TFAP2B, SYPL2, FTMT, SLC4A5, ATP1B1, ADCY4, IGF1, MICU2,
AQP2, CALB2, CCKAR, F2, SIN3A, LRP6, GNAT2, BPIFA1, SLC9A3, HRC, C5, IREB2, AVPR1A, GPR3, TGM2, POMC, ADCY1, RHAG, AQP7, SLC26A3, SLC29A1, CLDN16, FOXO3, AGTR2, GNA15,
P2RX7, CCL11, WNK4, CALCA, ATP12A, CCR5, GOT1, ACO1, STAT3, ATP7B, PRKN, ADCY2, DBH, CNGB1, AVPR1B, MT3, ATP6V1B1, PRKAR2B, CAMK2D, CCR10, KCNK3, RORA, DGAT1, ABCG8, NMB,
IRS2, CCR7, NEO1, CYP7A1, PLCE1, ERO1A, SLC2A4, SFXN1, ATP6V1G3, DRD2, MT2A, GNB1, UCP2, CTSH, GPR6, BDKRB2, PAX2, ABL2, CHRNA9, PPP1R3G, ADCY8, KDR, CD38, APOC3, EPHX2,
ATP6V0A4, CCR1, GPR12, PRKCE, DRD3, TBC1D20, ITGB1, GPER1, IMMT, PLA2G6, HK2, ACACA, SFN, ATP6V1F, CYB5R4, EHD1, SCARA5, FLG2, TMEM64, SOD1, PML, LPCAT1, RFX6, CCR3, HTT,
SLC39A14, G6PC2, SCO1, SLC24A4, TRPC4, KCNA1, UPK3A, HKDC1, APOE, FTHL17, FABP4, KCNJ11, PDX1, PTCH1, STC2, SLC26A4, KCNJ10, APOA5, JPH1, ATP6V0E1, CCL8, G6PC1, RIC3, ALOX12, GHRHR,
SLC12A1, RAB38, HJV, DISC1, CRHR1, HEPH, SLC24A2, ATP6V0A2, DLG4, CXCL12, RMDN3, RYR3, ATP6V1D, HEXB, HAMP, CRTC2, EDN2, CCL5, APOM, TRIM24, ATP6V1E1, GNA13, ATP6AP1, RMI1, COMMD1,
HIF1A, RAB39A, MCUR1, CXCR2, IBTK, PPARG, OIT3, CHERP, BCL2, SLC9A5, P2RY4, WFS1, F2R, CD55, AACS, CHRM2, PDE3B, ABCA2, PTPRC, AKT1, SCN7A, DRD5, RYR2, ADM, SFXN3,
CDH23, TRPM1, TNFSF11, PDK3, MTNR1B, EGLN1, GRM1, LEP, FTL, SLC8A3, PTPN11, SFXN4, PFKM, TRPC1, TTPA, APOC2, CD40, B2M, HOMER1, SCNN1B, CASR, C1QTNF1, ANKRD26, FFAR2, AGTR1,
AGT, MCHR1, XCR1, ATP2C1, SLC8A1, CYP26B1, PRKACG, ADCY5, RACK1, ALOXE3, RAP1GDS1, CERT1, SPOP, MYLIP, EDNRB, VDR, RGN, STEAP4, ATP6V1E2, JPH4, TF, NOX4, LRP5, CD52, CUL5,
ESR1, SLC4A10, TMBIM6, LTF, FGFR4, ARF1, NOX1, SESN3, PIK3R2, CRH, TMEM97, SFXN2, ALOX12B, STEAP3, ENPP1, MTF1, CCR4, ATP6V1G1, CRY1, VAPB, PVALB, CACNA1C, CARTPT, AQP10, CCL13,
AQP6, CCL21, PRKAR1A, ATP6V0A1, PLCG2, CXCL13, RAB20, CNR1, STEAP2, SLC4A8, CYSLTR1, SLC30A1, ABL1, GCK, SLC31A2, LYST, CYP11B1, TRPM7, FAM20A, WNT7B, SLC26A9, NPC1, SLC9A8, FOXA1, STAR,
KCNMA1, ATP6V1G2, HTR2A, SOAT2, PSEN1, CCR6, GIP, NPFF, TNNI3, GTF2I, ERO1B, SLC9A6, ANGPTL4, SLC9A4, FBXW7, SLC4A1, GLP1R, HMOX2, RPS6, INPP5K, SOX4, AKR1C1, TMEM79, GPRC5B, CLCN3,
STOML2, LIPG, DISP3, TGFB1, CRY2, SLC4A9, GDF2, GATA4, HRH4, LCAT, NR1D2, SLC39A4, ADGRF5, LPL, NCOR1, MT4, SLAMF8, ANK1, C3AR1, ATP6V0D1, TH, ABCA12, PTH1R, FBXL5, SLC11A1,
HMOX1, XK, PRNP, GRIK5, HOMER2, BAK1, SLC9A7, NAPSA, CLN5, ALAS2, NUS1, CSRP3, BAD, HK1, KL, GPR21, PDGFRA, IRS1, TMTC2, NPY2R, IL2, SRF, CCL1, GRIK2, SLC25A28,
GCKR, FKBP1B, NR1H3, CCL28, NOL3, SLC34A2, MAFG, PRKAA2, EPAS1, ABCG2, CCR2, CFTR, KDF1, PRKACA, SLC34A3, FOXA3, SLC12A5, ADCY9, ITPR1, SCARB1, HPN, CCR9, S1PR3, UTS2R, F2RL1,
RNLS, STIM2, NR1H2, SLC66A1, ASPSCR1, FFAR1, KLHL3, NEUROD1, LPAR1, TCIRG1, UMOD, MYC, CCL15, ADRA1B, SAA1, MCOLN1, STEAP1, KCNA5, ACSM3, PIK3R1, WDTC1, AVPR2, CCDC22, GRINA, SFTPD,
CCL14, OPRL1, AQP5, TRPV5, CCL2, SLC6A12, SLC39A6, CLIC4, RYR1, TRPV4, GAK, MALL, ASGR2, CACNB4, FKBP1A, PTGER3, OTC, RPH3AL, AQP9, PCK2, IL6, CHP1, VCAM1, SLC9A9, SLC30A5,
ACSM2A, ATP6V0C, DHPS, HNF1A, ATP2A1, INSR, PDK4, EDNRA, GCGR, CEBPA, STAT1, SLC25A27, TMPRSS3, PLA2G12B, EDN3, CYP4F2, EIF5A2, ATP1A3, PRKACB, NMUR2, ATP6V1H, ATOX1, CDH1, FTH1, PSEN2,
GK, SLC22A17, GIPR, XIAP, KCNJ2, DRD4, JPH2, HERPUD1, RHCG, FECH, MTSS1, AVP, BCAP31, CACNA1F, SLC11A2, FITM2, STK11, RAB7A, GPIHBP1, CCDC47, SLC35G1, PTHLH, MYO5B, CLN3, SCNN1G,
ATP2A2, ATP13A4, FXN, MIA2, LGALS1, SLC31A1, C7, APLP2, VGF, SCO2, NGFR, FIS1, HK3, TPCN2, CALCB, OXT, DGAT2, ANGPTL8, PPP3CA, NUBP1, BHLHA15, DMPK, GJB6, CYP27B1, MLXIPL,
HTR2B, TMPRSS6, TACR1, CA12, CPB2, TRPC7, FGF23, TRMT10A, KRT1, TBXA2R, BDKRB1, SLC4A7, SLC4A3, SFRP4, PIK3CB, CIB2, ADRB1, SIDT2, TPT1, CIAO3, ITPR3, S1PR4, ANXA7, ATP6V0D2, RAB11A,
LPAR2, PRKCA, TRPM8, TRDN, PROK2, ATP6V0E2, LIPC, PDE6A, SLC4A4, ANK2, AQP1, SLC9A1, GNG3, NPC1L1, XCL1, MICU1, GALR1, CALR, PRKAR2A, GJA1, APP, KCNH2, APOB, CPS1, MELTF,
VEGFA, CCR8, SLC18A2, LDLRAP1

Link: http://amigo.geneontology.org/amigo/term/GO:0048878
